Organism: Rattus norvegicus
Source: Rat Genome Database disease ontology annotations
Evidence codes: ISO sequence orthology

Genes annotated directly (1):
- L1cam (L1 cell adhesion molecule): ISO from ClinVar PMID:10797421

Disease: X-Linked Hydrocephalus, with Congenital Idiopathic Intestinal Pseudoobstruction
Identifier: DOID:9005824
Synonyms: X-linked hydrocephalus with stenosis of the aqueduct of Sylvius
Parent terms: is a X-linked congenital hydrocephalus; is a intestinal pseudo-obstruction
